abolished tubulin heterodimer binding
Schizosaccharomyces pombe, PomBase single-locus phenotype annotations

A molecular function phenotype in which the binding of a protein to one or more alpha/beta tubulin heterodimers does not occur. The affected protein may be encoded by the mutated gene, or by a different gene.

Identifier: FYPO:0006066
Synonyms: abolished protein-protein interaction with tubulin dimer; abolished protein-protein interaction with tubulin heterodimer; abolished tubulin dimer binding; tubulin heterodimer binding abolished
Parent terms: is a abolished protein-protein interaction

Genes whose perturbation gives this phenotype (1):
- alp14 (microtubule polymerase alp14): alp14-TOG1,2 (amino_acid_mutation, Not assayed or wild type, Co-immunoprecipitation experiment) PMID:22696680
